Organism: Homo sapiens
Source: ChEA3 tissue library, innate immunity
Content: genes co-expressed with the factor in samples of this tissue

Co-expressed genes (300):
IL17RD, CDH4, CACNG4, FMN2, GYG2, ZNF423, DCLK2, GPRC5B, SALL2, DPYSL5, TUSC3, DAB1, NDFIP1, CHN1, NRCAM, PROM1, CPE, SEMA6D, LYPD1, NLGN4X, CRMP1, DAB2IP, ZIC4, ADGRL2, EN2,
ZNF853, BCHE, CTXN1, PLXNA2, SRGAP3, ACSS3, POU3F3, IGDCC4, WSCD1, MDK, B4GALNT4, FAM171A1, FEZ1, ANK2, ADGRB2, JAM2, BOC, SMARCA1, NPAS3, SEMA6A, PAM, NCAM2, KIFAP3, NAP1L3, CORO2B,
ARHGEF25, GRIK5, CDH2, SGCE, NFIX, MOXD1, MYH10, TCAF1, JPH4, MAGEF1, MN1, PSRC1, DBN1, FABP7, BEX3, GRIA1, LRRC4B, RNF182, CCDC184, NLGN3, PLS3, VAT1L, PAX3, LZTS1, SORBS2,
MCC, RHOBTB3, RAB6B, APLP1, TSPAN11, PXDNL, PCDH8, SV2A, TUBB2B, DCLK1, GPM6A, PTPRD, SLC8A3, FRRS1L, MAPK10, MAGED4B, TJP1, DPP10, PNMA8A, CPLX2, CACNA1C, GPRASP2, PGAP4, CLIP3, HTATSF1,
RFX4, ST8SIA1, LRRN1, CNR1, DPYSL4, SYT11, MEX3A, PJA1, ABI2, NSG1, DDAH1, ZIC1, MLC1, MLLT11, SHC3, NDN, MAP9, MEGF10, CBX1, PDZRN3, STMN3, ARK2C, PCDHGB6, CADM4, CASTOR3P,
DENND2A, ZEB1, PARD3, OLFM1, RGS8, CNN3, DZIP1, MAGI1, LRRC55, DNER, SORBS1, ISLR2, VANGL2, CBY1, CCDC102B, ITGB4, PIP4K2B, SLC35F1, SLAIN1, NOVA1, ADCYAP1, PCDHB2, CETN2, COL1A2, EFNB3,
MAGED4, NDRG4, CACHD1, BMP7, GPR161, IRS1, KIAA1549, KIF26B, AGAP1, PTN, ST8SIA2, LRRN3, GPRASP1, NUDT11, PSIP1, DLG5, IRX2, BCL9, FGF1, TENM3, MRFAP1, MORN4, SNAP25, MCF2L, B4GAT1,
KIAA1549L, ATP1A3, ARNT2, NTM, NOVA2, SOX2, TAFA5, NGRN, CDH13, CRB2, RND2, AQP4, PTPRZ1, GLI3, SGCB, TENM2, RCN2, DDR1, NAP1L1, NMNAT2, TCEAL4, NKAIN1, KIF3C, MCHR1, TMEM132C,
KCNQ2, KIAA0408, GNAO1, EFNB2, USP22, FYN, SHROOM3, MAP6, POU3F2, SNAP91, GLI2, LRATD1, CACNG7, PNMA2, SCHIP1, SBK1, KLC1, SPTBN1, ARHGAP21, RBFOX2, OBSL1, INA, NRXN2, PPP1CB, SERTAD4,
SOX1, TSPAN6, CNTFR, SYT1, HMGN1, NES, PODXL, LYPD6, PBX1, CDH20, SPRY1, ABCA3, CTNND2, WASF3, RP11-382A20.3, CELSR2, CSPG5, PCDHB14, ZNF532, TMEFF2, NCAN, B3GAT1, MEGF8, STK32B, KLHDC8A,
SDK1, PCDH7, PON2, SOX9, CNTNAP2, PPP2R2B, NINL, PODXL2, EXTL3, DNALI1, CRIP2, CD24, TSPYL4, MAPK8IP1, CHL1, BEX1, NLGN2, TCEAL2, NAP1L2, KIF5C, LAPTM4B, ZNF536, ROBO1, DLG3, FGF11,
IGFBP2, NSG2, SCD5, LMTK3, NTRK3, PCSK1N, CDK2AP1, ENOX1, KIF5A, FNBP1L, MYEF2, SLC22A23, EPB41L4B, MID1, NR2F2, CFDP1, CACNG8, PDZD4, DPYSL3, JAM3, TRAM1L1, DYNC1LI2, COL4A5, PALM, TUB

Transcription factor: GBX2 (gastrulation brain homeobox 2)
